Organism: Homo sapiens
Source: DSigDB
Evidence: approved drug, PubChem bioassay activity

Targets (2):
- ATM (ATM serine/threonine kinase): Potency 39.8107 uM
- DRD3 (dopamine receptor D3)

Compound: NAFTIFINE HYDROCHLORIDE
